Organism: Homo sapiens
Source: miEAA, NPInter mature

microRNAs (111):
- hsa-miR-4263
- hsa-miR-526b-3p
- hsa-miR-210-3p
- hsa-miR-579-3p
- hsa-miR-1297
- hsa-miR-582-3p
- hsa-miR-625-3p
- hsa-miR-3074-3p
- hsa-miR-409-3p
- hsa-miR-148a-3p
- hsa-miR-106b-3p
- hsa-miR-369-3p
- hsa-miR-33b-3p
- hsa-miR-548u
- hsa-miR-3129-5p
- hsa-miR-519d-3p
- hsa-miR-373-3p
- hsa-miR-214-3p
- hsa-miR-5590-3p
- hsa-miR-26b-3p
- hsa-miR-33a-3p
- hsa-miR-520d-3p
- hsa-miR-532-3p
- hsa-miR-1206
- hsa-miR-4310
- hsa-miR-454-3p
- hsa-miR-99b-3p
- hsa-miR-3164
- hsa-miR-4325
- hsa-miR-655-3p
- hsa-miR-939-5p
- hsa-miR-219a-1-3p
- hsa-miR-154-3p
- hsa-miR-205-3p
- hsa-miR-10a-3p
- hsa-miR-3125
- hsa-miR-597-5p
- hsa-miR-92a-2-5p
- hsa-miR-152-3p
- hsa-miR-455-3p
- hsa-miR-223-3p
- hsa-miR-4306
- hsa-miR-21-3p
- hsa-miR-524-3p
- hsa-miR-548b-3p
- hsa-miR-130a-3p
- hsa-miR-27b-3p
- hsa-miR-320e
- hsa-miR-150-3p
- hsa-miR-660-5p
- hsa-miR-2116-3p
- hsa-miR-3123
- hsa-miR-148b-3p
- hsa-miR-155-3p
- hsa-miR-23a-3p
- hsa-miR-551b-3p
- hsa-miR-23c
- hsa-miR-222-3p
- hsa-miR-548c-3p
- hsa-miR-374b-3p
- hsa-miR-891b
- hsa-miR-875-3p
- hsa-miR-338-3p
- hsa-miR-125a-3p
- hsa-miR-101-3p
- hsa-miR-93-3p
- hsa-miR-1299
- hsa-miR-17-3p
- hsa-miR-374a-3p
- hsa-miR-199a-3p
- hsa-miR-3150a-3p
- hsa-miR-648
- hsa-miR-1273c
- hsa-miR-548k
- hsa-miR-3144-3p
- hsa-miR-1261
- hsa-miR-105-3p
- hsa-miR-20b-3p
- hsa-miR-935
- hsa-miR-3148
- hsa-miR-616-3p
- hsa-miR-27a-3p
- hsa-miR-1283
- hsa-miR-323b-3p
- hsa-miR-340-3p
- hsa-miR-3175
- hsa-miR-592
- hsa-miR-199b-3p
- hsa-miR-185-3p
- hsa-miR-936
- hsa-miR-26a-2-3p
- hsa-miR-23b-3p
- hsa-miR-376c-3p
- hsa-miR-20a-3p
- hsa-miR-491-3p
- hsa-miR-138-2-3p
- hsa-miR-4282
- hsa-miR-1468-5p
- hsa-miR-487a-3p
- hsa-miR-1228-3p
- hsa-miR-761
- hsa-miR-634
- hsa-miR-561-3p
- hsa-miR-144-3p
- hsa-miR-4465
- hsa-miR-142-3p
- hsa-miR-99a-3p
- hsa-miR-106a-3p
- hsa-miR-589-3p
- hsa-miR-1301-3p
- hsa-miR-3156-5p

microRNA set: EPAS1
